# mmu-miR-653-3p

Organism: Mus musculus
Source: DIANA-TarBase v9

Targets supported by HITS-CLIP (5):
- Capza2 (capping actin protein of muscle Z-line subunit alpha 2)
- Npm1 (nucleophosmin 1)
- Wnk1 (WNK lysine deficient protein kinase 1)
- Tspyl1 (testis-specific protein, Y-encoded-like 1)
- Plekha8 (pleckstrin homology domain containing A8)
